Disease: clear cell renal cell carcinoma
Species: Homo sapiens
Database: Alliance of Genome Resources disease annotations
Description: A renal cell carcinoma that has material basis in cells that appear very pale or clear when examined under microscope.
Identifier: DOID:4467
Synonyms: ccRCC; clear cell carcinoma of kidney; clear cell kidney carcinoma; clear cell RCC; conventional (Clear cell) renal cell carcinoma; conventional renal cell carcinoma
Parent terms: is a renal cell carcinoma
Evidence codes: IAGP association of genotype and phenotype; IDA direct assay; IEA electronic annotation; IEP expression pattern; IMP mutant phenotype

Associated genes (42):
- PML (PML nuclear body scaffold): marker, IEP PMID:25293974
- SMARCB1 (SWI/SNF related BAF chromatin remodeling complex subunit B1): marker, IEP PMID:29218250
- GSTP1 (glutathione S-transferase pi 1): implicated, IAGP PMID:10383153
- ACKR3 (atypical chemokine receptor 3): marker, IEP PMID:29218250
- CXCR1 (C-X-C motif chemokine receptor 1): marker, IEP PMID:30883740
- BAX (BCL2 associated X, apoptosis regulator): marker, IEP PMID:28551630
- SRSF7 (serine and arginine rich splicing factor 7): marker, IEP PMID:21082031
- EGLN3 (egl-9 family hypoxia inducible factor 3): marker, IEP PMID:23788753
- KAT8 (lysine acetyltransferase 8): marker, IEP PMID:23394073
- F2 (coagulation factor II, thrombin): marker, IEP PMID:22065054
- GATA1 (GATA binding protein 1): marker, IEP PMID:25230694
- CXCR4 (C-X-C motif chemokine receptor 4): marker, IEP PMID:29218250
- SRSF6 (serine and arginine rich splicing factor 6): marker, IEP PMID:21082031
- AGER (advanced glycosylation end-product specific receptor): marker, IEP PMID:21947243
- ATP5MC2 (ATP synthase membrane subunit c locus 2): marker, IEP PMID:28672194
- EP300 (EP300 lysine acetyltransferase): marker, IEP PMID:28551630; IEP PMID:23029358
- VHLL (VHL like): implicated via orthology, IEA based on vhl (Dre)
- VHL (von Hippel-Lindau tumor suppressor): implicated via orthology, IEA based on vhl (Dre), vhl-1 (Cel)
- ENG (endoglin): marker, IEP PMID:16536758; IEP PMID:22204709
- MAP3K8 (mitogen-activated protein kinase kinase kinase 8): implicated, IMP PMID:23982215 | marker, IEP PMID:23982215
- PPBP (pro-platelet basic protein): implicated, IMP PMID:24335961 | marker, IEP PMID:24335961
- SRSF4 (serine and arginine rich splicing factor 4): marker, IEP PMID:21082031
- ATP5PB (ATP synthase peripheral stalk-membrane subunit b): marker, IEP PMID:28672194
- ISCU (iron-sulfur cluster assembly enzyme): marker, IEP PMID:23449350
- MMP12 (matrix metallopeptidase 12): marker, IEP PMID:11576837
- PAK4 (p21 (RAC1) activated kinase 4): marker, IEP PMID:25744653
- MTHFR (methylenetetrahydrofolate reductase): implicated, IAGP PMID:20039875; IAGP PMID:21489764
- CXCL12 (C-X-C motif chemokine ligand 12): marker, IEP PMID:29218250
- SETD2 (SET domain containing 2, histone lysine methyltransferase): implicated, IAGP PMID:26864202; IAGP PMID:26891804
- SRSF1 (serine and arginine rich splicing factor 1): marker, IEP PMID:21082031
- IGF1R (insulin like growth factor 1 receptor): implicated, IMP PMID:19509240
- FTO (FTO alpha-ketoglutarate dependent dioxygenase): marker, IEP PMID:32817424; IEP PMID:30648791 | implicated, IMP PMID:32817424
- MYC (MYC proto-oncogene, bHLH transcription factor): marker, IEP PMID:21881486
- SRSF2 (serine and arginine rich splicing factor 2): marker, IEP PMID:21082031
- GATA2 (GATA binding protein 2): marker, IEP PMID:25230694
- TP53 (tumor protein p53): marker, IEP PMID:28551630
- MIR210 (microRNA 210): marker, IEP PMID:23449350
- PDGFB (platelet derived growth factor subunit B): implicated, IDA PMID:23879920 | marker, IEP PMID:25766258
- PAK6 (p21 (RAC1) activated kinase 6): implicated, IDA PMID:24715215
- SRSF5 (serine and arginine rich splicing factor 5): marker, IEP PMID:21082031
- DDR1 (discoidin domain receptor tyrosine kinase 1): marker, IEP PMID:27020590; IEP PMID:31018949
- ATP5PO (ATP synthase peripheral stalk subunit OSCP): marker, IEP PMID:28672194
